Organism: Homo sapiens
Source: Human Phenotype Ontology gene annotations

Genes with this phenotype in their diseases (1):
- ACADM (acyl-CoA dehydrogenase medium chain): medium chain acyl-CoA dehydrogenase deficiency (OMIM:201450, 2/2)

Phenotype: Elevated urinary 7-hydroxyoctanoic acid level
The amount of 7-hydroxyoctanoic acid in the urine, normalized for urine concentration, is above the upper limit of normal.
Identifier: HP:6000605
Parent terms: is a Elevated urinary monocarboxylic acid level
